oxycodone
Homo sapiens, DSigDB

Evidence: text mining of abstracts

Genes named with it (8):
- ALB (albumin): PMID 24077699, 22441315, 21140139, 21140139, 21225019
- CYP2C8 (cytochrome P450 family 2 subfamily C member 8): PMID 24495562, 19755414, 24517173, 20590588, 21174486, 21735164
- PR@: PMID 20556560, 23025349, 23206459, 23215628, 22364286, 20920236
- CDT1 (chromatin licensing and DNA replication factor 1): PMID 23439660, 21209234, 19845769, 23783165, 24915880, 24915880
- HLP (hyperkeratosis lenticularis perstans): PMID 20076952, 19755414, 21508859, 22291644, 20590588, 21735164
- AWAT2 (acyl-CoA wax alcohol acyltransferase 2): PMID 22421768, 24790008, 24604567, 21772098, 20329570, 24251879
- CYGB (cytoglobin): PMID 21174486, 23555934, 24523296, 21142269, 20487198, 20642550
- OPRM1 (opioid receptor mu 1): PMID 21209234, 19845769, 24360851, 23783165, 23467779, 24965165
